# PMC6547541-13059 2019 1713 MOESM2 ESM.xlsx-PageRank DN-Unnamed 62

Organism: Homo sapiens
Source: Enrichr library Rummagene signatures
Set type: gene sets mined from supplementary tables of open-access papers
Resource: https://rummagene.com/

Labelled down (66):
- RPS6KB2 (ribosomal protein S6 kinase B2)
- SLC9A1 (solute carrier family 9 member A1)
- RAF1 (Raf-1 proto-oncogene, serine/threonine kinase)
- WDR5 (WD repeat domain 5)
- PSMB10 (proteasome 20S subunit beta 10)
- TBL1Y (transducin beta like 1 Y-linked)
- SMYD3 (SET and MYND domain containing 3)
- RBX1 (ring-box 1)
- POLDIP3 (DNA polymerase delta interacting protein 3)
- PDPK1 (3-phosphoinositide dependent protein kinase 1)
- SF3B4 (splicing factor 3b subunit 4)
- SPRED2 (sprouty related EVH1 domain containing 2)
- RNF40 (ring finger protein 40)
- NR2F2 (nuclear receptor subfamily 2 group F member 2)
- RPS2 (ribosomal protein S2)
- PPRC1 (PPARG related coactivator 1)
- TFPT (TCF3 fusion partner)
- ZNF420 (zinc finger protein 420)
- STRAP (serine/threonine kinase receptor associated protein)
- TOB2 (transducer of ERBB2, 2)
- TRIB2 (tribbles pseudokinase 2)
- SRCAP (Snf2 related CREBBP activator protein)
- TSPAN8 (tetraspanin 8)
- YAP1 (Yes1 associated transcriptional regulator)
- PTK2B (protein tyrosine kinase 2 beta)
- RB1CC1 (RB1 inducible coiled-coil 1)
- SOX8 (SRY-box transcription factor 8)
- SMARCB1 (SWI/SNF related BAF chromatin remodeling complex subunit B1)
- TOP1 (DNA topoisomerase I)
- POM121 (POM121 transmembrane nucleoporin)
- HCFC1 (host cell factor C1)
- MRTFB (myocardin related transcription factor B)
- TARS2 (threonyl-tRNA synthetase 2, mitochondrial)
- OVOL1 (ovo like transcriptional repressor 1)
- NKX6-1 (NK6 homeobox 1)
- SIRT7 (sirtuin 7)
- TRIM24 (tripartite motif containing 24)
- TAF6 (TATA-box binding protein associated factor 6)
- POFUT1 (protein O-fucosyltransferase 1)
- PRKDC (protein kinase, DNA-activated, catalytic subunit)
- POM121B (POM121 transmembrane nucleoporin B (pseudogene))
- NUP85 (nucleoporin 85)
- TRIM8 (tripartite motif containing 8)
- PATZ1 (POZ/BTB and AT hook containing zinc finger 1)
- TCF3 (transcription factor 3)
- NPNT (nephronectin)
- USP21 (ubiquitin specific peptidase 21)
- SCAP (SREBF chaperone)
- PDPK2P (3-phosphoinositide dependent protein kinase 2, pseudogene)
- ZFP36 (ZFP36 zinc finger CCCH-type)
- SCYL1 (SCY1 like pseudokinase 1)
- TAF15 (TATA-box binding protein associated factor 15)
- TAF8 (TATA-box binding protein associated factor 8)
- ZNF205 (zinc finger protein 205)
- POM121C (POM121 transmembrane nucleoporin C)
- PRKD2 (protein kinase D2)
- KANK2 (KN motif and ankyrin repeat domains 2)
- TBL1X (transducin beta like 1 X-linked)
- MEGF8 (multiple EGF like domains 8)
- ZBTB16 (zinc finger and BTB domain containing 16)
- HSF1 (heat shock transcription factor 1)
- RBPJ (recombination signal binding protein for immunoglobulin kappa J region)
- JUN (Jun proto-oncogene, AP-1 transcription factor subunit)
- VTN (vitronectin)
- HMGA1 (high mobility group AT-hook 1)
- POLD1 (DNA polymerase delta 1, catalytic subunit)

Study: PMC6547541
